face development
Rattus norvegicus, Gene Ontology annotations

The biological process whose specific outcome is the progression of a face from an initial condition to its mature state. The face is the ventral division of the head.

Identifier: GO:0060324
Parent terms: is a animal gross anatomical part developmental process; part of head development
Child terms with annotated genes: face morphogenesis (40)
Aspect: biological process
Evidence codes: IEA electronic annotation; ISO sequence orthology

Genes annotated directly (2):
- Chd7 (chromodomain helicase DNA binding protein 7): involved in, IEA; ISO
- Ankrd11 (ankyrin repeat domain 11): acts upstream of or within, ISO | involved in, IEA

Genes annotated directly: acts upstream of or within, ISO (17):
- Aldh1a2 (aldehyde dehydrogenase 1 family, member A2)
- Aldh1a3 (aldehyde dehydrogenase 1 family, member A3)
- Bbs4 (Bardet-Biedl syndrome 4)
- Braf (B-Raf proto-oncogene, serine/threonine kinase)
- Grhl2 (grainyhead-like transcription factor 2)
- Hoxb3 (homeo box B3)
- Itga4 (integrin subunit alpha 4)
- Map2k1 (mitogen activated protein kinase kinase 1)
- Map2k2 (mitogen activated protein kinase kinase 2)
- Mapk1 (mitogen activated protein kinase 1)
- Mapk3 (mitogen activated protein kinase 3)
- Mkks (MKKS centrosomal shuttling protein)
- Raf1 (Raf-1 proto-oncogene, serine/threonine kinase)
- Rara (retinoic acid receptor, alpha)
- Rarg (retinoic acid receptor, gamma)
- Srf (serum response factor)
- Zfand5 (zinc finger AN1-type containing 5)

Genes annotated directly: involved in, ISO (4):
Sox3, Ednra, Wnt5a, Zic3

Further genes annotated to more specific terms (39):
Pdgfra, Nog, Ep300, Tgfb1, Lrp6, Mmp2, Cdk2ap1, Twist2, Asph, Arid5b, Plekha1, Sgpl1, Stra6, Ski, Nipbl, Col1a1, Lef1, Scx, Prickle1, Crebbp, Rras, Ptpn11, Tcf7l2, Pax9, Tgfb2,
Zfp950l8, Crispld1, Rab3gap1, Tgfb3, Schip1, Dkk1, Msx1, Tfap2a, Tbx1, Csrnp1, Crispld2, Tiparp, Kat6a, Dlx5
